Organism: Mus musculus
Source: Mouse Genome Informatics, Mammalian Phenotype annotations of single-gene genotypes

Genes whose perturbation gives this phenotype (35):
- Arhgap1 (Rho GTPase activating protein 1): Arhgap1<tm1Yizh>/Arhgap1<tm1Yizh> PMID:16157885
- Atr (ataxia telangiectasia and Rad3 related): Atr<tm1Ofc>/Atr<tm1Ofc> PMID:19620979
- Aurkb (aurora kinase B): Aurkb<tm1.1Mama>/Aurkb<tm1.1Mama> PMID:21613325
- Babam2 (BRISC and BRCA1 A complex member 2): Babam2<tm1b(EUCOMM)Wtsi>/Babam2<tm1b(EUCOMM)Wtsi> PMID:27001068
- BC004004 (cDNA sequence BC004004): BC004004<em1Nju>/BC004004<em1Nju> PMID:35820707
- Bcl2l11 (BCL2 like 11): Bcl2l11<tm2Rjd>/Bcl2l11<tm2Rjd> PMID:18498746; Bcl2l11<tm4Rjd>/Bcl2l11<tm4Rjd> PMID:18498746
- Birc6 (baculoviral IAP repeat-containing 6): Birc6<tm1Nai>/Birc6<tm1Nai> PMID:15300255
- Btrc (beta-transducin repeat containing protein): Btrc<tm1Kin>/Btrc<tm1Kin> PMID:12843402
- Ccdc47 (coiled-coil domain containing 47): Ccdc47<tm1Hta>/Ccdc47<tm1Hta> PMID:17204322
- Ccdc6 (coiled-coil domain containing 6): Ccdc6<tm1Afus>/Ccdc6<tm1Afus> PMID:25970781
- Cflar (CASP8 and FADD-like apoptosis regulator): Cflar<tm1Mak>/Cflar<tm1Mak> PMID:10894163
- Ddias (DNA damage-induced apoptosis suppressor): Ddias<tm1Enik>/Ddias<tm1Enik> PMID:17515607
- Dkc1 (dyskeratosis congenita 1, dyskerin): Dkc1<tm1Ppp>/Y PMID:12522253
- Eloa (elongin A): Eloa<tm1Aso>/Eloa<tm1Aso> PMID:17170753
- Gnl3 (guanine nucleotide binding protein nucleolar 3): Gnl3<tm1Rylt>/Gnl3<+> PMID:17000763
- Gpx7 (glutathione peroxidase 7): Gpx7<tm1Whle>/Gpx7<tm1Whle> PMID:23123197
- Ikbkb (inhibitor of kappaB kinase beta): Ikbkb<tm1Trk>/Ikbkb<tm1Trk> PMID:10229185; Ikbkb<tm1.1Cgn>/Ikbkb<tm1.1Cgn> PMID:14499113; Ikbkb<tm1Ver>/Ikbkb<tm1Ver> PMID:10195897
- Ikbkg (inhibitor of kappaB kinase gamma): Ikbkg<tm1Mpa>/Y PMID:10911992; Ikbkg<tm1Mak>/Y PMID:10766741
- Ing1 (inhibitor of growth family, member 1): Ing1<Gt(OST206270)Lex>/Ing1<Gt(OST206270)Lex> PMID:17332334
- Lzts1 (leucine zipper, putative tumor suppressor 1): Lzts1<tm1Cro>/Lzts1<tm1Cro> PMID:17349584
- Mad2l1bp (MAD2L1 binding protein): Mad2l1bp<tm1.2Itl>/Mad2l1bp<tm1.2Itl> PMID:27374329
- Mapkap1 (mitogen-activated protein kinase associated protein 1): Mapkap1<tm1Bisu>/Mapkap1<tm1Bisu> PMID:16962653
- Ncoa6 (nuclear receptor coactivator 6): Ncoa6<tm1Hhs>/Ncoa6<tm1Hhs> PMID:15143190
- Nfe2l2 (nuclear factor, erythroid derived 2, like 2): Nfe2l2<tm1Ywk>/Nfe2l2<tm1Ywk> PMID:12968018
- Npm1 (nucleophosmin 1): Npm1<Gt(VICTR37)704Lex>/Npm1<Gt(VICTR37)704Lex> PMID:16199867
- Plp2 (proteolipid protein 2): Plp2<tm1Dva>/Y PMID:26512060
- Rad54l2 (RAD54 like 2 (S. cerevisiae)): Rad54l2<Gt(A016E03)Oaj>/Rad54l2<Gt(A016E03)Oaj> PMID:17374848
- Raf1 (Raf1 proto-oncogene, serine/threonine kinase): Raf1<tm1Bacc>/Raf1<tm1Bacc> PMID:11296228
- Rb1cc1 (RB1-inducible coiled-coil 1): Rb1cc1<tm1.2Guan>/Rb1cc1<tm1.2Guan> PMID:17015619
- Sesn2 (sestrin 2): Sesn2<Gt(W077E06)Wrst>/Sesn2<Gt(W077E06)Wrst> PMID:20106877
- Skp2 (S-phase kinase-associated protein 2): Skp2<tm1Kin>/Skp2<tm1Kin> PMID:10790373
- Sod1 (superoxide dismutase 1, soluble): Sod1<tm1Cje>/Sod1<tm1Cje> PMID:9264557
- Tnip1 (TNFAIP3 interacting protein 1): Tnip1<tm1.1Ama>/Tnip1<tm1.1Ama> PMID:19060883; Tnip1<tm1.1Pcoh>/Tnip1<tm1.1Pcoh> PMID:21606507
- Tsnax (translin-associated factor X): Tsnax<Gt(S21-6D1)Sor>/Tsnax<Gt(S21-6D1)Sor> PMID:26096928
- Usp22 (ubiquitin specific peptidase 22): Usp22<tm1Dfan>/Usp22<tm1Dfan> PMID:22542455

Phenotype: increased fibroblast apoptosis
increase in the timing or the number of fibroblast cells undergoing programmed cell death
Identifier: MP:0013501
Parent terms: is a increased apoptosis; is a abnormal fibroblast apoptosis
